Organism: Mus musculus
Source: miEAA, GO Annotations indirect mature

microRNAs (3):
mmu-miR-146a-5p, mmu-miR-26a-5p, mmu-miR-297a-5p

microRNA set: G0 to G1 transition (GO:0045023)
